Organism: Homo sapiens
Source: Enrichr library Rummagene signatures
Set type: gene sets mined from supplementary tables of open-access papers
Resource: https://rummagene.com/

Labelled down (11):
- ATP6V0C (ATPase H+ transporting V0 subunit c)
- CREB3 (cAMP responsive element binding protein 3)
- DNER (delta/notch like EGF repeat containing)
- FBLN5 (fibulin 5)
- FKBP8 (FKBP prolyl isomerase 8)
- HERPUD1 (homocysteine inducible ER protein with ubiquitin like domain 1)
- LINGO1 (leucine rich repeat and Ig domain containing 1)
- RTN3 (reticulon 3)
- RUSC2 (RUN and SH3 domain containing 2)
- STX1A (syntaxin 1A)
- STX4 (syntaxin 4)

Gene list: PMC5318855-srep43143-s9.xls-Sheet1-Supplementary Table S10 The EIPs Whose Knock Down Have Been Reported To Be Effective In Infection Inhibition Of Other Viruses
Study: PMC5318855
